Gene list: PMC4395386-pone.0123979.s003.xlsx-Down-GeneSymbol
Species: Homo sapiens
Database: Enrichr library Rummagene signatures
Study: PMC4395386
Set type: gene sets mined from supplementary tables of open-access papers
Resource: https://rummagene.com/

Labelled down (246):
ABCA1, ABHD1, ACSBG1, ACTN4, ALDH2, ALPG, ALPI, ALPP, ANK1, ANTXR2, AP1S1, APH1A, ARHGAP29, ARL6IP5, ASAP1, ASIP, ATAT1, ATG3, ATP11C, ATP8B3, ATXN3, AXIN2, B3GAT1, B4GALT6, BAMBI,
BCL2L1, BCL6, BDNF, CALB1, CALCR, CAPN15, CASP2, CCAR2, CCDC83, CCDC88A, CCN5, CCNJ, CCT5, CD33, CEBPA, CEMIP2, CHST1, CHST4, CPLX1, CPT1A, CREB3L3, CREB5, CREBZF, CSH1, CSH2,
CSHL1, CSTF2T, CTSZ, DAPK1, DBNDD2, DCAF7, DHRS2, DHX8, DLGAP4, DLX1, DLX2, DNAH2, DOC2B, DPEP1, DPP4, DPPA2, DPY19L3, EHBP1, EIF1AX, EIF1AY, ENY2, EPB41L4A, EPHA2, ERI2, EYA3,
F2, FBXL17, FCRLB, FGF19, FOSL1, FOXA2, G2E3, GAB2, GAB4, GART, GATB, GCNT3, GH1, GH2, GLI2, GNE, GOLT1B, GRM2, GTF2E1, HAPLN4, HBA1, HBA2, HBE1, HBG1, HBG2,
HCAR2, HCAR3, HDC, HIPK1, HKDC1, HNF1B, HNRNPUL2, HOXB8, HPD, HPS1, IFT81, IGF2BP3, JAM2, KALRN, KAT2B, KIF18A, KIF24, KLF5, KRT36, KRTAP4-11, L1CAM, LARGE1, LDLRAD4, LENG8, LGALS7,
LGALS7B, LONRF3, LOXL2, LOXL4, LRRC8B, LSP1, LST1, MAP3K13, MAPK4, MAPK8IP1, MB, MCAM, MED6, MEIOB, MEX3B, MEX3D, MGARP, MIEF1, MISP, MLC1, MMP10, MNS1, MRPL46, MRS2, MTMR1,
MZT2A, MZT2B, NEUROG1, NFE2L2, NFIB, NKX1-2, NLRP4, NR2F1, NRP2, NRXN2, NUPR1, OLFM1, OPHN1, OR1D2, OR1D4, OR1D5, OSR1, OTC, PBX2, PCNX4, PDZD8, PEX11B, PGK1, PIMREG, PKP3,
PLAU, PODNL1, PPP3R1, PRKCQ, PROSER2, PTPN23, QKI, RABEP1, RASA1, RASEF, RBM24, RFXAP, RGS2, RGS5, RNF144A, RPRM, RSPO1, S100A16, S100A5, SAMD3, SAMD5, SCARA5, SCARF2, SELENBP1, SEPSECS,
SETX, SH2B3, SH2D6, SIGLEC6, SIX1, SLC6A17, SLC6A20, SLC7A1, SMC4, SMCO2, SNX13, SOX8, SPARC, SPOCK1, SPRED1, SSTR5, SSU72, STMN3, STXBP6, SUSD2, SVOP, TAPBP, TCL1B, TM9SF3, TMEM217,
TMEM217B, TNS4, TNXA, TNXB, TPRG1L, TUG1, UBE2J2, UTS2B, VIM, VPS4A, WNT11, YPEL2, ZC3H7B, ZFP37, ZFP42, ZMAT1, ZNF124, ZNF136, ZNF354A, ZNF670, ZRANB3
